Therapeutic Target Database, successful target

Drugs by highest clinical status
Approved: Chenodiol (modulator); Guggulsterone (antagonist); obeticholic acid (modulator)
Phase 3: GS-9674; Bevacizumab + Trastuzumab (antagonist)
Phase 2: Apomine (agonist); LJN452 (agonist); EYP001; EDP-305; LMB763; MET409
Phase 1: Turofexorate isopropyl (modulator); AGN-242266; PX-102
Patented: PMID29649907-Compound-15 (agonist); PMID29649907-Compound-22 (agonist); PMID29649907-Compound-26 (agonist); PMID29649907-Compound-41 (agonist); PMID30259754-Compound-WAY-362450 (agonist); PMID29649907-Compound-20 (agonist); PMID29649907-Compound-27 (agonist); PMID29649907-Compound-9 (agonist); PMID29649907-Compound-29 (agonist); PMID29649907-Compound-14 (agonist); PMID29649907-Compound-24 (agonist); PMID29649907-Compound-31 (agonist); PMID29649907-Compound-12 (agonist); PMID30259754-Compound-pyrrole[2,3-d]azepines (agonist); PMID29649907-Compound-25 (agonist); PMID29649907-Compound-13 (agonist); PMID30259754-Compound-INT-767 (agonist); PMID29649907-Compound-5 (agonist); PMID29649907-Compound-3 (agonist); PMID29649907-Compound-18 (agonist); PMID29649907-Compound-2 (agonist); PMID29649907-Compound-33 (agonist); PMID29649907-Compound-21 (agonist); PMID29649907-Compound-10 (agonist); PMID29649907-Compound-19 (agonist); PMID29649907-Compound-4 (agonist); PMID29649907-Compound-39 (agonist); PMID29649907-Compound-44 (antagonist); PMID29649907-Compound-36 (agonist); PMID29649907-Compound-28 (agonist); PMID30259754-Compound-Px-102 (agonist); PMID29649907-Compound-35 (agonist); PMID30259754-Compound-LY2562175 (agonist); PMID29649907-Compound-23 (agonist); PMID29649907-Compound-11 (agonist); PMID29649907-Compound-32 (agonist); PMID29649907-Compound-1 (agonist); PMID29649907-Compound-38 (agonist); PMID29649907-Compound-40 (agonist); PMID29649907-Compound-42 (agonist); PMID29649907-Compound-37 (agonist); PMID29649907-Compound-34 (agonist); PMID29649907-Compound-30 (agonist); PMID29649907-Compound-INT767 (agonist); PMID29649907-Compound-8 (agonist)
Discontinued in Phase 2: SB-756050 (agonist); SKF-97426 (modulator)
Preclinical: INT-767
Investigative: 12-O-deacetyl-12-epi-19-deoxy-21-hydroxyscalarin (inhibitor); Fexaramine (inhibitor); cholesten (agonist); GW4065 (agonist); 1,1-bisphosphonate esters (agonist); desmosterol (agonist); 22R-hydroxycholesterol (agonist); AGN-34 (inhibitor)

Function: Ligand-activated transcription factor. Receptor for bile acids (BAs) such as chenodeoxycholic acid (CDCA), lithocholic acid, deoxycholic acid (DCA) and allocholic acid (ACA). Plays a essential role in BA homeostasis through the regulation of genes involved in BA synthesis, conjugation and enterohepatic circulation. Also regulates lipid and glucose homeostasis and is involved innate immune response. The FXR-RXR heterodimer binds predominantly to farnesoid X receptor response elements (FXREs) containing two inverted repeats of the consensus sequence 5'-AGGTCA-3' in which the monomers are spaced by 1 nucleotide (IR-1) but also to tandem repeat DR1 sites with lower affinity, and can be activated by either FXR or RXR-specific ligands. It is proposed that monomeric nuclear receptors such as NR5A2/LRH-1 bound to coregulatory nuclear responsive element (NRE) halfsites located in close proximity to FXREs modulate transcriptional activity (By similarity). In the liver activates transcription of the corepressor NR0B2 thereby indirectly inhibiting CYP7A1 and CYP8B1 (involved in BA synthesis) implicating at least in part histone demethylase KDM1A resulting in epigenomic repression, and SLC10A1/NTCP (involved in hepatic uptake of conjugated BAs). Activates transcription of the repressor MAFG (involved in regulation of BA synthesis) (By similarity). Activates transcription of SLC27A5/BACS and BAAT (involved in BA conjugation), ABCB11/BSEP (involved in bile salt export) by directly recruiting histone methyltransferase CARM1, and ABCC2/MRP2 (involved in secretion of conjugated BAs) and ABCB4 (involved in secretion of phosphatidylcholine in the small intestine). Activates transcription of SLC27A5/BACS and BAAT (involved in BA conjugation), ABCB11/BSEP (involved in bile salt export) by directly recruiting histone methyltransferase CARM1, and ABCC2/MRP2 (involved in secretion of conjugated BAs) and ABCB4 (involved in secretion of phosphatidylcholine in the small intestine). In the intestine activates FGF19 expression and secretion leading to hepatic CYP7A1 repression. The function also involves the coordinated induction of hepatic KLB/beta-klotho expression (By similarity). Regulates transcription of liver UGT2B4 and SULT2A1 involved in BA detoxification; binding to the UGT2B4 promoter seems to imply a monomeric transactivation independent of RXRA. Modulates lipid homeostasis by activating liver NR0B2/SHP-mediated repression of SREBF1 (involved in de novo lipogenesis), expression of PLTP (involved in HDL formation), SCARB1 (involved in HDL hepatic uptake), APOE, APOC1, APOC4, PPARA (involved in beta-oxidation of fatty acids), VLDLR and SDC1 (involved in the hepatic uptake of LDL and IDL remnants), and inhibiting expression of MTTP (involved in VLDL assembly. Increases expression of APOC2 (promoting lipoprotein lipase activity implicated in triglyceride clearance). Transrepresses APOA1 involving a monomeric competition with NR2A1 for binding to a DR1 element. Also reduces triglyceride clearance by inhibiting expression of ANGPTL3 and APOC3 (both involved in inhibition of lipoprotein lipase). Involved in glucose homeostasis by modulating hepatic gluconeogenesis through activation of NR0B2/SHP-mediated repression of respective genes. Modulates glycogen synthesis (inducing phosphorylation of glycogen synthase kinase-3) (By similarity). Modulates glucose-stimulated insulin secretion and is involved in insulin resistance. Involved in intestinal innate immunity. Plays a role in protecting the distal small intestine against bacterial overgrowth and preservation of the epithelial barrier (By similarity). Down-regulates inflammatory cytokine expression in several types of immune cells including macrophages and mononuclear cells. Mediates trans-repression of TLR4-induced cytokine expression; the function seems to require its sumoylation and prevents N-CoR nuclear receptor corepressor clearance from target genes such as IL1B and NOS2. Involved in the TLR9-mediated protective mechanism in intestinal inflammation. Plays an anti-inflammatory role in liver inflammation; proposed to inhibit proinflammatory (but not antiapoptotic) NF-kappa-B signaling) (By similarity).
Class: Nuclear hormone receptor
Synonyms: Retinoid X receptor-interacting protein 14; RXR-interacting protein 14; RIP14; Nuclear receptor subfamily 1 group H member 4; HRR1; Farnesol receptor HRR-1; FXR; Bile acid receptor; BAR
Gene: NR1H4
Target: Farnesoid X-activated receptor (FXR)
